microRNA set: RP5-981O7.2
Species: Homo sapiens
Database: miEAA, NPInter mature

microRNAs (1):
hsa-miR-106a-3p
